# dendritic cell chemotaxis

Organism: Homo sapiens
Source: Gene Ontology annotations
Aspect: biological process
Evidence codes: IC inferred by curator; IDA direct assay; IEA electronic annotation; ISS sequence or structural similarity; TAS traceable author statement

The movement of a dendritic cell in response to an external stimulus.

Genes annotated directly (16):
- PIK3CG (phosphatidylinositol-4,5-bisphosphate 3-kinase catalytic subunit gamma): involved in, TAS PMID:18278175
- CCR5 (C-C motif chemokine receptor 5): involved in, TAS PMID:16621978
- CXCR2 (C-X-C motif chemokine receptor 2): involved in, TAS PMID:16621978; IEA
- CCL5 (C-C motif chemokine ligand 5): involved in, TAS PMID:18337562
- CCR7 (C-C motif chemokine receptor 7): involved in, IC PMID:15778365
- GPR183 (G protein-coupled receptor 183): involved in, ISS; IEA
- CCL19 (C-C motif chemokine ligand 19): involved in, IDA PMID:15778365
- CXCR1 (C-X-C motif chemokine receptor 1): involved in, TAS PMID:16621978; IEA
- CXCR4 (C-X-C motif chemokine receptor 4): involved in, TAS PMID:16621978
- CCR6 (C-C motif chemokine receptor 6): involved in, TAS PMID:16621978
- CCR1 (C-C motif chemokine receptor 1): involved in, TAS PMID:16621978
- TRPM2 (transient receptor potential cation channel subfamily M member 2): involved in, ISS; IEA
- CCR2 (C-C motif chemokine receptor 2): involved in, TAS PMID:16621978
- TRPM4 (transient receptor potential cation channel subfamily M member 4): involved in, ISS; IEA
- HMGB1 (high mobility group box 1): involved in, ISS
- CCL21 (C-C motif chemokine ligand 21): involved in, IDA PMID:15778365

Identifier: GO:0002407
Parent terms: is a leukocyte chemotaxis; is a dendritic cell migration
Child terms with annotated genes: myeloid dendritic cell chemotaxis (2)
